Organism: Xenopus tropicalis
Source: Gene Ontology annotations
Aspect: biological process
Evidence codes: IBA biological aspect of ancestor; IEA electronic annotation; ISS sequence or structural similarity

Genes annotated directly (3):
- dad1 (defender against cell death 1): acts upstream of or within, ISS
- ddost (dolichyl-diphosphooligosaccharide--protein glycosyltransferase subunit (non-catalytic)): acts upstream of or within, ISS
- b3galnt2 (beta-1,3-N-acetylgalactosaminyltransferase 2): acts upstream of or within, IEA; ISS

Genes annotated directly: acts upstream of or within, IEA (84):
- abo2 (alpha-N-acetylgalactosaminide alpha-2,6-sialyltransferase 2-like)
- alg2 (ALG2, alpha-1,3/1,6-mannosyltransferase)
- b3galt1 (Beta-1,3-galactosyltransferase 1)
- b3galt1l (beta-1,3 galactosyltransferase 1 like gene 1)
- b3galt2 (Beta-1,3-galactosyltransferase 2)
- b3galt2l (Beta-1,3-galactosyltransferase 2 like)
- b3galt2l.10 (beta-1,3 galactosyltransferase 2 like gene 10)
- b3galt2l.11 (beta-1,3 galactosyltransferase 2 like gene 11)
- b3galt2l.13 (beta-1,3 galactosyltransferase 2 like gene 13)
- b3galt2l.8 (beta-1,3 galactosyltransferase 2 like gene 8)
- b3galt2l.9 (beta-1,3 galactosyltransferase 2 like gene 9)
- b3galt4 (Beta-1,3-galactosyltransferase 4)
- b3galt5 (beta-1,3-galactosyltransferase 5 gene 1)
- b3galt5.2 (beta-1,3-galactosyltransferase 5 gene 2)
- b3galt5.3 (Beta-1,3-galactosyltransferase 5 gene 3)
- b3galt5.4 (beta-1,3-galactosyltransferase 5 gene 4)
- b3galt5.5 (Beta-1,3-galactosyltransferase 5 gene 5)
- b3galt5.6 (beta-1,3-galactosyltransferase 5 gene 6)
- b3galt5l (beta-1,3-galactosyltransferase 5-like)
- b3galt6 (Beta-1,3-galactosyltransferase 6)
- b3galt9 (beta-1,3-galactosyltransferase 9)
- b3gnt2 (UDP-GlcNAc:betaGal beta-1,3-N-acetylglucosaminyltransferase 2)
- b3gnt3 (UDP-GlcNAc:betaGal beta-1,3-N-acetylglucosaminyltransferase 3, gene 1)
- b3gnt3.2 (UDP-GlcNAc:betaGal beta-1,3-N-acetylglucosaminyltransferase 3, gene 2)
- b3gnt4 (UDP-GlcNAc:betaGal beta-1,3-N-acetylglucosaminyltransferase 4)
- b3gnt5 (UDP-GlcNAc:betaGal beta-1,3-N-acetylglucosaminyltransferase 5)
- b3gnt7 (UDP-GlcNAc:betaGal beta-1,3-N-acetylglucosaminyltransferase 7)
- b3gnt9 (UDP-GlcNAc:betaGal beta-1,3-N-acetylglucosaminyltransferase 9)
- b4galt1 (UDP-Gal:betaGlcNAc beta 1,4- galactosyltransferase, polypeptide 1, gene 1)
- b4galt1l (beta-1,4-galactosyltransferase 1-like)
- b4galt2 (UDP-Gal:betaGlcNAc beta 1,4- galactosyltransferase, polypeptide 2)
- b4galt3 (beta-1,4-galactosyltransferase 3)
- b4galt3l1 (beta-1,4-galactosyltransferase 3-like 1)
- b4galt3l2 (UDP-Gal:betaGlcNAc beta 1,4- galactosyltransferase, polypeptide 3 like 2)
- b4galt4 (UDP-Gal:betaGlcNAc beta 1,4- galactosyltransferase, polypeptide 4)
- b4galt6 (UDP-Gal:betaGlcNAc beta 1,4- galactosyltransferase, polypeptide 6)
- b4galt7 (xylosylprotein beta 1,4-galactosyltransferase, polypeptide 7)
- b4gat1 (beta-1,4-glucuronyltransferase 1)
- dmac2 (distal membrane arm assembly component 2)
- dpm3 (dolichyl-phosphate mannosyltransferase polypeptide 3)
- ext1 (exostosin glycosyltransferase 1)
- ext2 (exostosin glycosyltransferase 2)
- extl3 (exostosin like glycosyltransferase 3)
- fut3 (fucosyltransferase 3 (Lewis blood group))
- fut4 (fucosyltransferase 4)
- fut5 (fucosyltransferase 5)
- fut6 (fucosyltransferase 6)
- fut6.2 (fucosyltransferase 6 gene 2)
- fut7 (fucosyltransferase 7 (alpha (1,3) fucosyltransferase))
- fut8 (fucosyltransferase 8 (alpha (1,6) fucosyltransferase))
- fut9 (fucosyltransferase 9 (alpha (1,3) fucosyltransferase))
- LOC100485897 (alpha-(1,3)-fucosyltransferase 6)
- LOC100494334 (N-acetyllactosaminide beta-1,3-N-acetylglucosaminyltransferase 3)
- LOC100497863 (galactoside 3(4)-L-fucosyltransferase)
- LOC100498016 (galactoside 3(4)-L-fucosyltransferase)
- LOC101733889 (N-acetyllactosaminide beta-1,3-N-acetylglucosaminyltransferase 4-like)
- LOC101734599 (beta-1,3-galactosyltransferase 5)
- LOC116409851 (N-acetyllactosaminide beta-1,3-N-acetylglucosaminyltransferase 3-like)
- LOC116409854 (acetylgalactosaminyl-O-glycosyl-glycoprotein beta-1,3-N-acetylglucosaminyltransferase-like)
- LOC448276 (UDP-Gal:betaGlcNAc beta 1,3-galactosyltransferase, polypeptide 2-like)
- mgat1 (mannosyl (alpha-1,3-)-glycoprotein beta-1,2-N-acetylglucosaminyltransferase)
- ostc (oligosaccharyltransferase complex subunit (non-catalytic))
- pofut3 (protein O-fucosyltransferase 3)
- pofut4 (protein O-fucosyltransferase 4)
- pomgnt1 (protein O-linked mannose N-acetylglucosaminyltransferase 1 (beta 1,2-))
- rpn1 (ribophorin I)
- st6gal1 (ST6 beta-galactosamide alpha-2,6-sialyltranferase 1)
- st6gal2 (ST6 beta-galactosamide alpha-2,6-sialyltranferase 2)
- st6galnac2 (ST6 (alpha-N-acetyl-neuraminyl-2,3-beta-galactosyl-1,3)-N-acetylgalactosaminide alpha-2,6-sialyltransferase 2)
- st6galnac3 (ST6 (alpha-N-acetyl-neuraminyl-2,3-beta-galactosyl-1,3)-N-acetylgalactosaminide alpha-2,6-sialyltransferase 3)
- st6galnac4 (ST6 (alpha-N-acetyl-neuraminyl-2,3-beta-galactosyl-1,3)-N-acetylgalactosaminide alpha-2,6-sialyltransferase 4)
- st6galnac5 (ST6 (alpha-N-acetyl-neuraminyl-2,3-beta-galactosyl-1,3)-N-acetylgalactosaminide alpha-2,6-sialyltransferase 5)
- st6galnac6 (ST6 (alpha-N-acetyl-neuraminyl-2,3-beta-galactosyl-1,3)-N-acetylgalactosaminide alpha-2,6-sialyltransferase 6)
- st8sia1 (ST8 alpha-N-acetyl-neuraminide alpha-2,8-sialyltransferase 1)
- st8sia2 (ST8 alpha-N-acetyl-neuraminide alpha-2,8-sialyltransferase 2)
- st8sia3 (ST8 alpha-N-acetyl-neuraminide alpha-2,8-sialyltransferase 3)
- st8sia4 (ST8 alpha-N-acetyl-neuraminide alpha-2,8-sialyltransferase 4)
- st8sia5 (ST8 alpha-N-acetyl-neuraminide alpha-2,8-sialyltransferase 5)
- st8sia6 (ST8 alpha-N-acetyl-neuraminide alpha-2,8-sialyltransferase 6)
- stt3a (STT3A, subunit of the oligosaccharyltransferase complex (catalytic))
- stt3b (STT3B, catalytic subunit of the oligosaccharyltransferase complex)
- uggt1
- uggt2
- XB5969542 (provisional ortholog of UDP-GlcNAc:betaGal beta-1,3-N-acetylglucosaminyltransferase 7)

Genes annotated directly: acts upstream of or within, IEA | involved in, IBA (9):
- st3gal8 (ST3 beta-galactoside alpha-2,3-sialyltransferase 8)
- st6galnac1 (ST6 (alpha-N-acetyl-neuraminyl-2,3-beta-galactosyl-1,3)-N-acetylgalactosaminide alpha-2,6-sialyltransferase 1)
- st3gal4 (ST3 beta-galactoside alpha-2,3-sialyltransferase 4)
- st3gal6 (ST3 beta-galactoside alpha-2,3-sialyltransferase 6)
- st3gal3 (ST3 beta-galactoside alpha-2,3-sialyltransferase 3)
- st3gal2 (ST3 beta-galactoside alpha-2,3-sialyltransferase 2 gene 1)
- b4galt5 (UDP-Gal:betaGlcNAc beta 1,4- galactosyltransferase, polypeptide 5)
- st3gal1 (ST3 beta-galactoside alpha-2,3-sialyltransferase 1)
- st3gal5 (ST3 beta-galactoside alpha-2,3-sialyltransferase 5)

Genes annotated directly: involved in, IBA (5):
- gmppb (GDP-mannose pyrophosphorylase B)
- alg3 (ALG3, alpha-1,3- mannosyltransferase)
- fktn (fukutin)
- nus1 (NUS1, dehydrodolichyl diphosphate synthase subunit)
- alg1 (ALG1, chitobiosyldiphosphodolichol beta-mannosyltransferase)

Further genes annotated to more specific terms (139):
- alg9 (ALG9, alpha-1,2-mannosyltransferase)
- galnt17 (polypeptide N-acetylgalactosaminyltransferase 17)
- gxylt1 (glucoside xylosyltransferase 1)
- glce (glucuronic acid epimerase)
- LOC100493555 (alpha-1,4-N-acetylglucosaminyltransferase-like)
- mgat4c (MGAT4 family member C)
- dolpp1 (dolichyldiphosphatase 1)
- mgat4g (MGAT4 family member G)
- LOC100497665 (alpha-1,4-N-acetylglucosaminyltransferase)
- LOC100497191 (alpha-1,4-N-acetylglucosaminyltransferase)
- bmpr1b (bone morphogenetic protein receptor type 1B)
- chst13 (carbohydrate (chondroitin 4) sulfotransferase 13)
- ndst1 (N-deacetylase/N-sulfotransferase (heparan glucosaminyl) 1)
- galnt6.2 (UDP-N-acetyl-alpha-D-galactosamine:polypeptide N-acetylgalactosaminyltransferase 6 (GalNAc-T6), gene 2)
- LOC100487812 (galactoside 2-alpha-L-fucosyltransferase 2)
- galnt18 (polypeptide N-acetylgalactosaminyltransferase 18)
- crppa (CDP-L-ribitol pyrophosphorylase A)
- alg5 (ALG5, dolichyl-phosphate beta-glucosyltransferase)
- dynlt3 (dynein light chain Tctex-type 3)
- galnt3 (polypeptide N-acetylgalactosaminyltransferase 3)
- chst10 (carbohydrate sulfotransferase 10)
- magt1 (magnesium transporter 1)
- ndst2 (N-deacetylase/N-sulfotransferase (heparan glucosaminyl) 2)
- LOC100495967 (alpha-1,4-N-acetylglucosaminyltransferase)
- galnt10 (polypeptide N-acetylgalactosaminyltransferase 10)
- hs6st1 (heparan sulfate 6-O-sulfotransferase 1)
- engase (endo-beta-N-acetylglucosaminidase)
- fam20b (family with sequence similarity 20 member B)
- large2 (LARGE xylosyl- and glucuronyltransferase 2)
- galnt6 (polypeptide N-acetylgalactosaminyltransferase 6)
- galnt9 (polypeptide N-acetylgalactosaminyltransferase 9)
- chst8 (carbohydrate (N-acetylgalactosamine 4-0) sulfotransferase 8)
- pofut1 (protein O-fucosyltransferase 1)
- chst11 (carbohydrate (chondroitin 4) sulfotransferase 11)
- LOC101733382 (alpha-1,4-N-acetylglucosaminyltransferase)
- mgat2l (alpha-1,6-mannosyl-glycoprotein 2-beta-N-acetylglucosaminyltransferase like)
- dpagt1 (dolichyl-phosphate (UDP-N-acetylglucosamine) N-acetylglucosaminephosphotransferase 1 (GlcNAc-1-P transferase))
- b3gat2 (beta-1,3-glucuronyltransferase 2)
- b3gat1 (beta-1,3-glucuronyltransferase 1)
- ganab (glucosidase II alpha subunit)
- chst9l (carbohydrate sulfotransferase 9-like gene 1)
- xylt1 (xylosyltransferase I)
- pxylp1 (2-phosphoxylose phosphatase 1)
- pomt2 (protein-O-mannosyltransferase 2)
- b3gat3 (beta-1,3-glucuronyltransferase 3)
- chsy1 (chondroitin sulfate synthase 1)
- LOC100497569 (galactoside 2-alpha-L-fucosyltransferase 2)
- galnt1 (polypeptide N-acetylgalactosaminyltransferase 1)
- galnt16 (polypeptide N-acetylgalactosaminyltransferase 16)
- ndst3 (N-deacetylase/N-sulfotransferase (heparan glucosaminyl) 3)
- znf414 (zinc finger protein 414)
- krtcap2 (keratinocyte associated protein 2)
- gnptab (N-acetylglucosamine-1-phosphate transferase subunits alpha and beta)
- tmtc2 (transmembrane and tetratricopeptide repeat containing 2)
- pmm2 (phosphomannomutase 2)
- LOC100492379 (alpha-1,4-N-acetylglucosaminyltransferase)
- galntl6 (polypeptide N-acetylgalactosaminyltransferase like 6)
- mgat5 (alpha-1,6-mannosylglycoprotein 6-beta-N-acetylglucosaminyltransferase)
- hs3st1l (heparan sulfate-glucosamine 3-sulfotransferase 1 like)
- srd5a3 (steroid 5 alpha-reductase 3)
- rpn2 (ribophorin II)
- LOC116410858 (alpha-1,4-N-acetylglucosaminyltransferase-like)
- LOC100493399
- csgalnact2 (chondroitin sulfate N-acetylgalactosaminyltransferase 2)
- man2a1 (mannosidase, alpha, class 2A, member 1)
- hs6st2 (heparan sulfate 6-O-sulfotransferase 2)
- tusc3 (tumor suppressor candidate 3)
- b4galt1.2 (UDP-Gal:betaGlcNAc beta 1,4- galactosyltransferase, polypeptide 1, gene 2)
- large1 (LARGE xylosyl- and glucuronyltransferase 1)
- galnt2 (polypeptide N-acetylgalactosaminyltransferase 2)
- c1galt1c1 (C1GALT1 specific chaperone 1)
- xylt2 (xylosyltransferase II)
- poglut1 (protein O-glucosyltransferase 1)
- chpf (chondroitin polymerizing factor)
- LOC101733902 (alpha-1,4-N-acetylglucosaminyltransferase-like)
- hs6st3 (heparan sulfate 6-O-sulfotransferase 3)
- alg12 (ALG12, alpha-1,6-mannosyltransferase)
- galnt15 (polypeptide N-acetylgalactosaminyltransferase 15)
- alg11 (ALG11, alpha-1,2-mannosyltransferase)
- tmtc3 (transmembrane and tetratricopeptide repeat containing 3)
- fut2 (fucosyltransferase 2 (H blood group))
- fut1 (fucosyltransferase 1 (H blood group))
- LOC100497034 (alpha-1,4-N-acetylglucosaminyltransferase)
- mogs (mannosyl-oligosaccharide glucosidase)
- a4gnt (alpha-1,4-N-acetylglucosaminyltransferase)
- dpm1 (dolichyl-phosphate mannosyltransferase polypeptide 1, catalytic subunit)
- LOC100493218 (alpha-1,4-N-acetylglucosaminyltransferase)
- mgat5b (alpha-1,6-mannosylglycoprotein 6-beta-N-acetylglucosaminyltransferase B)
- ganc (glucosidase alpha, neutral C)
- chst3 (carbohydrate (chondroitin 6) sulfotransferase 3)
- b3gat1l (beta-1,3-glucuronyltransferase 1 like)
- LOC100493872 (alpha-1,4-N-acetylglucosaminyltransferase)
- LOC100490678 (alpha-1,4-N-acetylglucosaminyltransferase)
- alg8 (ALG8, alpha-1,3-glucosyltransferase)
- alg14 (ALG14, UDP-N-acetylglucosaminyltransferase subunit)
- hs3st1 (heparan sulfate-glucosamine 3-sulfotransferase 1)
- galnt14 (polypeptide N-acetylgalactosaminyltransferase 14)
- alg10 (ALG10, alpha-1,2-glucosyltransferase)
- pofut2 (protein O-fucosyltransferase 2)
- prkcsh (PRKCSH beta subunit of glucosidase II)
- galnt4 (polypeptide N-acetylgalactosaminyltransferase 4)
- chst12 (carbohydrate (chondroitin 4) sulfotransferase 12)
- mgat4b (alpha-1,3-mannosyl-glycoprotein 4-beta-N-acetylglucosaminyltransferase B)
- rxylt1 (ribitol xylosyltransferase 1)
- galnt7 (polypeptide N-acetylgalactosaminyltransferase 7)
- chst9l.4 (carbohydrate sulfotransferase 9-like gene 4)
- chpf2 (chondroitin polymerizing factor 2)
- pmm1 (phosphomannomutase 1)
- pomk (protein-O-mannose kinase)
- pomgnt2 (protein O-linked mannose N-acetylglucosaminyltransferase 2 (beta 1,4-))
- galnt5 (polypeptide N-acetylgalactosaminyltransferase 5)
- LOC100493232 (alpha-1,4-N-acetylglucosaminyltransferase)
- mgat4d (alpha-1,3-mannosyl-glycoprotein 4-beta-N-acetylglucosaminyltransferase D)
- xxylt1 (xyloside xylosyltransferase 1)
- LOC100490508 (alpha-1,4-N-acetylglucosaminyltransferase)
- eogt (EGF domain-specific O-linked N-acetylglucosamine (GlcNAc) transferase)
- csgalnact1 (chondroitin sulfate N-acetylgalactosaminyltransferase 1)
- alg6 (ALG6, alpha-1,3-glucosyltransferase)
- chsy3 (chondroitin sulfate synthase 3)
- LOC100486078 (polypeptide N-acetylgalactosaminyltransferase 10)
- tmtc1 (transmembrane and tetratricopeptide repeat containing 1)
- ndst4 (N-deacetylase/N-sulfotransferase (heparan glucosaminyl) 4)
- rft1 (RFT1 homolog)
- alg13l (ALG13, UDP-N-acetylglucosaminyltransferase subunit-like)
- fkrp (fukutin related protein)
- ogt (O-linked N-acetylglucosamine (GlcNAc) transferase)
- man2a2 (mannosidase, alpha, class 2A, member 2)
- gxylt2 (glucoside xylosyltransferase 2)
- galnt11 (polypeptide N-acetylgalactosaminyltransferase 11)
- mgat2 (mannosyl (alpha-1,6-)-glycoprotein beta-1,2-N-acetylglucosaminyltransferase)
- tmtc4 (transmembrane and tetratricopeptide repeat containing 4)
- chst7 (carbohydrate (N-acetylglucosamine 6-O) sulfotransferase 7)
- pomt1 (protein-O-mannosyltransferase 1)
- galnt12 (polypeptide N-acetylgalactosaminyltransferase 12)
- mgat4a (alpha-1,3-mannosyl-glycoprotein 4-beta-N-acetylglucosaminyltransferase A)
- LOC100494545 (alpha-1,4-N-acetylglucosaminyltransferase)
- hs2st1 (heparan sulfate 2-O-sulfotransferase 1)
- LOC101733668 (alpha-1,4-N-acetylglucosaminyltransferase)
- galnt13 (polypeptide N-acetylgalactosaminyltransferase 13)

GO term: glycoprotein biosynthetic process
The chemical reactions and pathways resulting in the formation of glycoproteins, a protein that contains covalently bound glycose (i.e. monosaccharide) residues; the glycose occurs most commonly as oligosaccharide or fairly small polysaccharide but occasionally as monosaccharide.
Identifier: GO:0009101
Synonyms: glycoprotein anabolism; glycoprotein biosynthesis; glycoprotein formation; glycoprotein synthesis
Parent terms: is a macromolecule biosynthetic process; is a glycoprotein metabolic process; is a carbohydrate derivative biosynthetic process
Child terms with annotated genes: protein N-linked glycosylation (60); N-glycan processing (16); protein O-linked glycosylation (99); proteoglycan biosynthetic process (42)
